regulation of transcription from RNA polymerase II promoter by glucose (GO:0000430)
Saccharomyces cerevisiae, YeastEnrichr library GO Biological Process 2018

Set type: genes annotated to a Gene Ontology biological process

Genes (12):
- GCR1 (transcription regulator GCR1)
- STB3 (Stb3p)
- NRG1 (transcriptional regulator NRG1)
- MIG2 (Mig2p)
- TUP1 (chromatin-silencing transcriptional regulator TUP1)
- MIG3 (Mig3p)
- SPT6 (chromatin-remodeling histone chaperone SPT6)
- MIG1 (transcription factor MIG1)
- SNF8 (ESCRT-II subunit protein SNF8)
- VPS25 (ESCRT-II subunit protein VPS25)
- VPS36 (ESCRT-II subunit protein VPS36)
- NRG2 (Nrg2p)
